Organism: Homo sapiens
Source: DSigDB
Evidence: approved drug, PubChem bioassay activity

Targets (9):
- HDAC7 (histone deacetylase 7): Ki 0.075 uM
- HDAC3 (histone deacetylase 3): Ki 0.0015 uM
- HDAC1 (histone deacetylase 1): Ki 0.00085 uM
- HDAC4 (histone deacetylase 4): Ki 0.38 uM
- HDAC2 (histone deacetylase 2): Ki 0.00085 uM
- HDAC5 (histone deacetylase 5): Ki 0.175 uM
- HDAC6 (histone deacetylase 6): Ki 0.0016 uM
- HDAC9 (histone deacetylase 9): Ki 0.25 uM
- HDAC8 (histone deacetylase 8): Ki 0.025 uM

Compound: Belinostat
